Organism: Homo sapiens
Source: Rat Genome Database disease ontology annotations
Evidence codes: EXP inferred from experiment; IAGP association of genotype and phenotype

Genes annotated directly (1):
- TRMU (tRNA mitochondrial 2-thiouridylase): EXP from CTD; IAGP from OMIM; IAGP from ClinVar PMID:16199547; 4 more

Disease: aminoglycoside-induced deafness
A drug-induced hearing loss characterized by hearing loss induced by therapeutic doses of aminoglycoside antibiotics that has material basis in mutation in the mitochondrial genes MTRNR1 or MTCO1 in combination with homozygous mutation in TRMU on chromosome 22q13.31.
Identifier: DOID:0111734
Synonyms: streptomycin-induced deafness; streptomycin ototoxicity
Parent terms: is a drug-induced hearing loss; is a sensorineural hearing loss
